Transcription factor: Tbx6 (T-box 6) (part 3 of 3)
Species: Mus musculus
Database: UniBind robust binding sites
Method: ChIP-seq peaks with a well-placed motif match, within 1000 bases of a transcription start site; from most of the collection's experiments

Genes with a site, most supported first, continued:
Sh2d5, Pink1, ENSMUSG00000098364, Cda, Htr6, ENSMUSG00000110296, Micos10, Capzb, ENSMUSG00000092909, Gm52956, Aldh4a1, Pax7, Arhgef10l, Padi3, Gm13032, 4930515B02Rik, Sdhb, Crocc, ENSMUSG00000103366, Epha2, ENSMUSG00000048406, Dnajc16, Casp9, Efhd2, Gm29367,
Kazn, Lrrc38, Dhrs3, Zfp984, Gm20707, Mfn2, 2510039O18Rik, Mthfr, Clcn6, Agtrap, Fbxo6, Fbxo44, Fbxo2, Exosc10, Ciroz, Casz1, Gm15969, Pgd, Kif1b, Ube4b, Clstn1, Pik3cd, Slc25a33, Spsb1, H6pd,
Gm13067, Gpr157, Rere, Park7, Per3, Vamp3, Phf13, Klhl21, Gm9768, Zbtb48, Nol9, Tas1r1, Acot7, Rpl22, Kcnab2, Nphp4, A430005L14Rik, Dffb, Cep104, Tprg1l, Megf6, Ttc34, Hes5, Gm20421, Pex10,
Faap20, Prkcz, Gm55744, Nadk, Slc35e2, Cdk11b, Gm16023, Mib2, Ssu72, Mrpl20, Ccnl2, Mxra8os, Acap3, Pusl1, Gm37090, Gm16008, Cdk6, Fam133b, Gm43017, Pex1, Rbm48, Krit1, Ankib1, Cyp51, Cdk14,
Adam22, Dbf4, Slc25a40, Rundc3b, Crot, ENSMUSG00000099209, Gm37153, Gm15611, Gnai1, Magi2, 4921504A21Rik, Phtf2, Tmem60, Ptpn12, Armc10, Fbxl13, Slc26a5, ENSMUSG00000088359, Gm43566, Rint1, Tomm7, Klhl7, ENSMUSG00000086769, Abcb8, Cdk5,
Tmub1, ENSMUSG00000105858, Agap3, ENSMUSG00000104190, Abcf2, Chpf2, Smarcd3, Nub1, Crygn, Rheb, Kmt2c, Dpp6, Insig1, Gm26608, En2, Rbm33, 9530036O11Rik, Lmbr1, ENSMUSG00000097561, Mnx1, Ube3c, Dnajb6, ENSMUSG00000053121, Hadha, Hadhb,
Selenoi, Gm42765, Dpysl5, Mapre3, ENSMUSG00000106229, Tmem214, Ost4, Khk, Preb, Slc5a6, Atraid, Cad, Slc30a3, Eif2b4, Snx17, Ppm1g, Krtcap3, Ift172, Zfp512, ENSMUSG00000106950, Rbks, Babam2, Gm10463, Fosl2, Ppp1cb,
Gm43312, Yes1, ENSMUSG00000107277, Gm43852, Depdc5, Ywhah, Ctbp1, Maea, Uvssa, Fgfr3, ENSMUSG00000106896, Nsd2, Nelfa, Poln, Haus3, Mxd4, Rnf4, Add1, Mir7036b, Gm42867, Cpz, Ablim2, Grpel1, 2210406O10Rik, Tada2b,
Cfap184, Tbc1d14, D5Ertd579e, Mrfap1, Jakmip1, Stk32b, Msx1, Gm20052, Stx18, Cpeb2, Fbxl5, Gm43182, Gm43184, Gm43183, Qdpr, Ncapg, 1600023N17Rik, Lcorl, ENSMUSG00000105459, ENSMUSG00000029089, Gm43016, Dhx15, 9230114K14Rik, 8030423F21Rik, Rbpj,
Tbc1d19, Pcdh7, 4932441J04Rik, Klf3, ENSMUSG00000106205, ENSMUSG00000097640, Klhl5, Rfc1, Lias, Rpl9, Smim14, Gm43552, ENSMUSG00000107195, Apbb2, Gm43280, Limch1, Gm43281, Bend4, ENSMUSG00000097840, ENSMUSG00000106832, Shisa3, ENSMUSG00000106947, Guf1, ENSMUSG00000107291, Slain2,
ENSMUSG00000052154, Fryl, Ociad1, Sgcb, Gm43799, Usp46, Snora26, Dancr, Gm43416, Gm17906, Pdgfra, Gm42802, Gm42803, Kit, Tmem165, Cracd, ENSMUSG00000103529, Aasdh, Ppat, Paics, Spink2, Rest, Polr2b, Noa1, Epha5,
Cenpc1, ENSMUSG00000106282, Uba6, Ythdc1, Gm42795, Gm5717, Utp3, Slc4a4, Gm9958, Ankrd17, Mthfd2l, Cdkl2, G3bp2, Nup54, Ccdc158, Shroom3, Septin11, Gm43173, Ccng2, Cnot6l, Fras1, Antxr2, Gm42759, Prdm8, Fgf5,
ENSMUSG00000089809, Hnrnpd, Gm17092, Sec31a, 5430416N02Rik, ENSMUSG00000098711, ENSMUSG00000098793, Gm42690, Coq2, Hpse, Mrps18c, Helq, Gm43511, Gpat3, ENSMUSG00000087611, Cds1, ENSMUSG00000106586, Arhgap24, Ptpn13, Gm42620, Aff1, Nudt9, Gm43545, Lrrc8b, Zfp644,
Gm28039, Hfm1, Btbd8, Glmn, Rpap2, Evi5, Rpl5, Dipk1a, Ccdc18, Tmed5, Pcgf3, Tmem175, Gak, Pgam5, Fbrsl1, Gm42596, Ep400, Gm15559, Ulk1, Chek2, Hscb, Pitpnb, ENSMUSG00000099219, Gm27680, Mn1,
Miat, ENSMUSG00000099010, Tpst2, Tfip11, ENSMUSG00000104576, Cmklr1, Sart3, Iscu, Tmem119, Coro1c, Ssh1, Alkbh2, Acacb, Kctd10, Ube3b, Git2, 2210016L21Rik, Unc119b, Cabp1, Coq5, Cox6a1, ENSMUSG00000107288, Msi1, Gm43231, Sirt4,
ENSMUSG00000094377, ENSMUSG00000096243, Pxn, Gcn1, Bicdl1, Prkab1, Gm13838, Gm42853, Srrm4, Suds3, Taok3, Gm3786, Fbxo21, ENSMUSG00000088085, Fbxw8, Spring1, Rnft2, Gm30657, Med13l, Tbx3, Rbm19, Lhx5, Lhx5as1, Ddx54, Rita1,
Rasal1, Gm15749, Rph3a, Naa25, Tmem116, Erp29, Mapkapk5, Adam1a, Gm42878, Atxn2, Gm43571, Sh2b3, Myl2, Fam216a, Gpn3, Anapc7, P2rx4, Camkk2, Gm43684, Anapc5, Rnf34, Kdm2b, A930024E05Rik, Orai1, ENSMUSG00000106555,
Gm43412, Gm38102, AI480526, 4932422M17Rik, Mlxip, Gm15747, Diablo, Kntc1, Rsrc2, Vps37b, ENSMUSG00000106261, Arl6ip4, Kmt5a, Rilpl2, Snrnp35, Tmed2, Ddx55, Gtf2h3, Eif2b1, Ccdc92, Zfp664, Scarb1, Dhx37, Gm43752, Aacs,
Tmem132d, Sfswap, ENSMUSG00000104873, Mrps17, Nipsnap2, Psph, Cct6a, Chchd2l2, Nupr2, Vkorc1l1, Tmem248, Gm6598, Sbds, Tyw1, Galnt17, Auts2, Gm42442, Gm28616, Castor2, Gm15627, Rcc1l, B230377A18Rik, Gtf2ird2, Gtf2i, Gtf2ird1,
Gm42882, Eif4h, Limk1, Abhd11, Gm43372, Abhd11os, Mlxipl, Tbl2, Bcl7b, Fzd9, Trim50, Hip1, Rhbdd2, Por, Ywhag, Upk3b, Rasa4, Polr2j, Cux1, Ift22, 4933404O12Rik, Plod3, Znhit1, Ufsp1, Mir8116,
Srrt, Ephb4, Pop7, 9130604C24Rik, ENSMUSG00000106237, Epo, Gnb2, ENSMUSG00000090873, Tfr2, Mospd3, ENSMUSG00000105408, Sap25, Nyap1, Spacdr, Ppp1r35, Mepce, Zcwpw1, Zkscan1, Zfp113, Ap4m1, Mcm7, Cnpy4, Taf6, Lamtor4, Gpc2,
Stag3, Gm43720, Pdgfa, 6330403L08Rik, Dnaaf5, ENSMUSG00000086873, Sun1, Get4, Micall2, Ints1, Mafk, Tmem184a, Elfn1, Eif3b, Chst12, Brat1, Amz1, Gna12, Sdk1, Radil, Mmd2, Slc29a4, Tnrc18, Actb, Rnf216,
Spdye4b, Rbak, Zfp316, BC030343, Daglb, Usp42, Aimp2, ENSMUSG00000079109, Lmtk2, Bri3, Baiap2l1, Dmrt1i, Gm43563, Pdap1, Bud31, Zkscan5, Zfp655, Rnf6, Rasl11a, Gtf3a, Lnx2, Polr1d, Pan3, Gm43460, Flt1,
Mtus2, Gm15721, ENSMUSG00000106899, Gm50627, Gm42791, 5930430L01Rik, Uspl1, Mm2pr, Hsph1, Gm42558, Stard13, ENSMUSG00000097321, ENSMUSG00000054622, Gm42906, Gm42642, Casd1, Ppp1r9a, Gm44094, Dlx6, Rpa3, Umad1, Gm45062, Glcci1, A430035B10Rik, Coxfa4,
Tmem106b, Tes, Gm15473, Kcnd2, Tspan12, Gm30270, Ing3, Wnt16, ENSMUSG00000096721, Ndufa5, Asb15, Tmem229a, Grm8, Zfp800, Snd1, LOC118567373, Impdh1, Irf5, Ahcyl2, Smkr-ps, Nrf1, Ube2h, 1700095J07Rik, Klhdc10, Cep41,
1700012A03Rik, Exoc4, Slc35b4, Agbl3, Gm43748, Nup205, Stmp1, Creb3l2, Trim24, Zc3hav1l, Ubn2, Fmc1, Kdm7a, Gm49041, Slc37a3, Ndufb2, Gm16272, Braf, Tmem178b, Gm26833, Ssbp1, Casp2, 2010310C07Rik, Ezh2, Krabd3,
Gm16630, Zfp467, Lrrc61, Gm7932, Aoc1l3, Igf2bp3, Ccdc126, Pals2, Osbpl3, Cycs, 5430402O13Rik, ENSMUSG00000107993, Hnrnpa2b1, Cbx3, Skap2, Gm44077, Hoxa2, Hoxaas2, Gm15050, ENSMUSG00000085696, 5730596B20Rik, Hoxa4, Evx1, Evx1os, Hibadh,
Jazf1, Gm16499, Chn2, Fkbp14, Plekha8, Ggct, Mindy4, Gm44016, Herc3, Fam13a, Atoh1, Gadd45a, E230016M11Rik, ENSMUSG00000107799, Serbp1, Gm42889, ENSMUSG00000096560, Eif2ak3, Rmnd5a, Chmp3, ENSMUSG00000107406, St3gal5, Atoh8, Tmem150a, Mat2a,
Particl, Retsat, Elmod3, Gm38114, Tcf7l1, Tmsb10, ENSMUSG00000107440, Suclg1, Pole4, Gm17034, Loxl3, Dok1, Aup1, Htra2, ENSMUSG00000079511, Ccdc142, Ino80b, 1700003E16Rik, Wdr54, ENSMUSG00000108780, Stambp, Vax2, Vax2os, ENSMUSG00000098848, Nagk,
Paip2b, Dysf, Gm33024, Cyp26b1, Sfxn5, Cct7, Pradc1, C87436, Pcbp1, 1600020E01Rik, Mxd1, Gmcl1, Gm44036, Aak1, 2610306M01Rik, Arhgap25, Gm44198, Prokr1, Aplf, E230015B07Rik, Rab43, Gm5577, H1f10, ENSMUSG00000106591, ENSMUSG00000108227,
Eefsec, ENSMUSG00000107561, Mgll, ENSMUSG00000097730, Podxl2, Chchd6, Zxdc, Klf15, Hdac11, ENSMUSG00000107397, Tmem43, Chchd4, Gm45218, ENSMUSG00000108574, Nr2c2, ENSMUSG00000097462, ENSMUSG00000045095, Slc25a26, Lrig1, Suclg2, Tafa4, Eogt, Gm44065, Foxp1, Gm44044,
Gxylt2, Ppp4r2, Gm44441, Lrrn1, Setmar, Sumf1, Arl8b, Lmcd1, Rad18, Mtmr14, Ogg1, Gm15492, Camk1, Tada3, Arpc4, Ttll3, Brk1, Irak2, Tatdn2, Syn2, ENSMUSG00000097486, Tsen2, Mkrn2, Tmem40, Mbd4,
Ift122, Washc2, 9530062K07Rik, Zfand4, Gm44103, Marchf8, Gm44957, Cxcl12, Zfp239, Rasgef1a, Zfp9, Cacna1c, Dcp1b, Wnt5b, Fbxl14, Erc1, Rad52, ENSMUSG00000097831, Ninj2, Ccdc77, Il17ra, Tmem121b, Cecr2, Bcl2l13, Gm44260,
Iqsec3, Gm5112, Vmn2r-ps34, Gm50463, Lpcat3, Phb2, Emg1, Eno2, Spsb2, Tpi1, Cdca3, Usp5, Gnb3, P3h3, Lag3, Mlf2, Cops7a, Pianp, Zfp384, Ing4, Gm44597, Nop2, Gapdh, Mrpl51, Ncapd2,
Tnfrsf1a, Plekhg6, Dyrk4, Tigar, Parp11, Tspan9, ENSMUSG00000056771, Tulp3, Gm26770, Mir680-1, Smim10l1, Lrp6, Borcs5, Gpr19, 2810454H06Rik, Cdkn1b, Ddx47, Fam234b, Atf7ip, Gm44140, H4c16, Gm43969, H2aj, ENSMUSG00000105415, Wbp11,
BC049715, Gm44069, Plekha5, Kcnj8, St8sia1, Sox5, Kras, Gm15706, Tm7sf3, Med21, Stk38l, Ppfibp1, Pthlh, Resf1, Myadm, Tfpt, Prpf31, Cnot3, ENSMUSG00000085039, Tsen34, Mboat7, Dnaaf3, Syt5, Hspbp1, Brsk1,
Kmt5c, Rpl28, Isoc2a, Gm44983, Sbk2, Zfp524, Fiz1, Gm44973, Zfp580, Gm45133, Epn1, Zfp787, Gm45841, Gm36371, Zfp444, Gm45069, ENSMUSG00000109080, Zfp582, Zim1, Zfp446, Trim28, Chmp2a, Mzf1, Lig1, Zswim9,
Nop53, ENSMUSG00000093249, Bicra, Napa, Slc8a2, Meis3, Dhx34, Inafm1, Ccdc9, Bbc3, Zc3h4, Arhgap35, Gm29443, Ap2s1, Slc1a5, Strn4, Fkrp, Dact3, 9330104G04Rik, Ptgir, Calm3, Pnma8b, Ppp5c, Hif3a, Mypop,
ENSMUSG00000074355, Dmwd, Fbxo46, Qpctl, Snrpd2, Gipr, Eml2, Mir330, Opa3, ENSMUSG00000089636, Vasp, Ppp1r13l, Klc3, Exoc3l2, Trappc6a, Bloc1s3, Gemin7, Clasrp, Clptm1, Apoc1, Tomm40, Lncob1, Bcam, Gm26600, Zfp180,
Cadm4, Pinlyp, Xrcc1, Lypd11, Rps19, Arhgef1, Rabac1, Zfp574, Dedd2, ENSMUSG00000108523, Gsk3a, Cic, Prr19, Tmem145, Megf8, 4732471J01Rik, Cxcl17, Dmac2, Bckdha, Exosc5, Tgfb1, Ccdc97, Gm29763, Cyp2s1, Gm46015,
Egln2, Snrpa, Actmap, Numbl, ENSMUSG00000084974, Sptbn4, Blvrb, Sertad3, Prx, ENSMUSG00000087371, Pld3, 2310022A10Rik, Akt2, Zfp607b, Dyrk1b, Selenov, Dll3, Timm50, Supt5, Rps16, ENSMUSG00000077711, Plekhg2, Samd4b, Gmfg, Lrfn1,
Fbxo27, Hnrnpl, Gm44702, Map4k1, Eif3k, Mir1963, Spred3, Spint2, Gm44632, Zfp84, Zfp568, Zfp14, Zfp82, Gm26920, Zfp566, Zfp260, Capns1, Tbcb, Polr2i, 1700020L13Rik, Wdr62, Syne4, E130208F15Rik, Nfkbid, Aplp1,
Arhgap33, Hspb6, Proser3, Mir9769, Psenen, U2af1l4, Gm49396, Kmt2b, Mir3569, Etv2, Lsr, Fam187b, Fxyd7, Scn1b, Gramd1a, Uba2, Gm12758, ENSMUSG00000086526, Kctd15, Chst8, Pepd, Cebpa, Gm45091, Rhpn2, Nudt19,
ENSMUSG00000097509, Rgs9bp, Dpy19l3, Uri1, Ccne1, Gm22203, 1600014C10Rik, Nkg7, Klk13, 1700028J19Rik, 2410002F23Rik, Gm28496, Shank1, Lrrc4b, Emc10, Garin5a, Pold1, Nr1h2, Vrk3, Zfp473, Atf5, ENSMUSG00000074141, Nup62, Akt1s1, Tbc1d17,
Mir707, Ptov1, Ap2a1, Irf3, Bcl2l12, Prr12, Rcn3, Gm45669, Rps11, Rpl13a, Tead2, Slc6a16, Gm23585, Lin7b, Snrnp70, Ntf5, Ruvbl2, Ftl1, ENSMUSG00000110350, Bax, Dhdh, Nucb1, Plekha4, Ppp1r15a, Fgf21,
ENSMUSG00000110357, Ca11, Dbp, Sphk2, Rpl18, Lmtk3, Cyth2, Gm45444, Grwd1, ENSMUSG00000110020, Kdelr1, Odad1, Gm45442, Nomo1, Kcnc1, Gm45311, Tph1, Gtf2h1, Hps5, Ldha, Tsg101, Spty2d1, Gm32031, Ptpn5, Zdhhc13,
Fancf, Tubgcp5, Gabrb3, Ube3a, Klf13, ENSMUSG00000108620, Mphosph10, Mcee, Tjp1, Tars3, Tm2d3, Selenos, Gm45081, Asb7, Lins1, Adamts17, Lysmd4, 1700112J16Rik, Ttc23, Fam169b, ENSMUSG00000086628, B130024G19Rik, ENSMUSG00000109021, Mctp2, 4930429H19Rik,
Rgma, Gm44686, Chd2, Fam174b, ENSMUSG00000091890, Agbl1, Isg20, Acan, Gm26633, Polg, ENSMUSG00000108599, ENSMUSG00000108616, Gm45169, Ticrr, Kif7, Mesp1, Mesp2, Ap3s2, ENSMUSG00000097699, Sema4b, Cib1, Gdpgp1, Ngrn, Prc1, Unc45a,
Hddc3, Man2a2, Fes, Gm44931, Crtc3, Pde8a, Cpeb1, 2900076A07Rik, Whamm, 3110040N11Rik, Gm45845, Gm45016, Hdgfl3, Efl1, Saxo2, Mex3b, ENSMUSG00000109383, Gm10610, Il16, Tlnrd1, Fah, Ctsc, Tmem135, Gm44995, Fzd4,
Hikeshi, Eed, E230029C05Rik, Picalm, 2310010J17Rik, Tmem126b, Ccdc90b, Pcf11, Ddias, Prcp, Usp35, Kctd21, Rsf1, Aamdc, Pak1, Myo7a, Tsku, Gm44507, Lrrc32, Thap12, ENSMUSG00000086477, Wnt11, Uvrag, Gm45185, Dgat2,
Gm18943, Gdpd5, Rps3, Snord15a, ENSMUSG00000097974, Xrra1, Spcs2, Pold3, Pgm2l1, Gm34821, P4ha3, Ppme1, C2cd3, Ucp2, Mrpl48, Rab6a, Arhgef17, P2ry2, Fchsd2, Clpb, Inppl1, ENSMUSG00000073985, Anapc15, Lamtor1, Tomt,
Lrrc51, Rhog, Trim21, Trim68, Gm45471, Cavin3, Gm45667, Tpp1, Dchs1, Mrpl17, Trim66, Nrip3, Ipo7, Zfp143, ENSMUSG00000073867, Swap70, Rnf141, Ctr9, Zbed5-ps, Usp47, Tead1, ENSMUSG00000085945, Rassf10, Bmal1, Btbd10,
Far1, Psma1, ENSMUSG00000084492, Xylt1, Rps15a, Arl6ip1, Smg1, 4930583K01Rik, Ccp110, Thumpd1, Acsm3, Ldaf1, ENSMUSG00000109445, Vwa3a, Gm44661, Mettl9, ENSMUSG00000053358, ENSMUSG00000053081, Usp31, Cog7, Gm44987, Ndufab1, Prkcb, Rbbp6, ENSMUSG00000108452,
Kdm8, Nsmce1, Xpo6, Sbk1, Nfatc2ip, Rabep2, Atp2a1, Sh2b1, Atxn2l, Eif3c, Gm25579, Cln3, Apobr, Sgf29, 2510046G10Rik, Gm44855, Mapk3, Gdpd3, Ypel3, ENSMUSG00000055323, Tbx6, Ppp4c, Tlcd3b, Aldoa, Gm57854,
Fimp1, Doc2a, Ino80e, Hirip3, Taok2, Sez6l2, Asphd1, Maz, Mylpf, Tbc1d10b, Zfp768, Zfp688, Fbrs, Srcap, 1700008J07Rik, Phkg2, Gm28198, Rnf40, Cfap119, Gm39090, Bcl7c, Mir762, Ctf1, Fbxl19, Orai3,
Setd1a, Stx4a, Zfp668, Prss53, Kat8, Prss36, Fus, Armc5, Zfp696, Rgs10, Tial1, Gm32816, Bag3, Gm45121, Inpp5f, Mcmbp, Sec23ip, Gm44672, Wdr11, Fgfr2, Ate1, Nsmce4a, Htra1, Acadsb, Ikzf5,
Oat, Lhpp, Fam53b, Abraxas2, Zranb1, ENSMUSG00000110282, ENSMUSG00000110026, Edrf1, Mmp21, Uros, Bccip, Dhx32, Fank1, Dock1, Ptpre, Mki67, ENSMUSG00000087869, 9430038I01Rik, Bnip3, Lrrc27, Stk32c, Gm45328, Zfp511, Tubgcp2, Fuom,
Paox, Zfp941, Bet1l, Ric8a, Gm45785, Sirt3, Psmd13, Ifitm2, Gm45717, Ifitm1, B4galnt4, Mir210, Phrf1, Tmem80, Deaf1, Taldo1, Slc25a22, Pidd1, Rplp2, Pnpla2, Cracr2b, Cd151, Gm10575, ENSMUSG00000109936, Tnnt3,
Igf2, Igf2os, Gm6471, Ascl2, Tssc4, Nap1l4, Dhcr7, ENSMUSG00000085745, Fadd, Fgf3, Fgf15, ENSMUSG00000096999, Ccnd1, Insr, Mcoln1, Pnpla6, Stxbp2, ENSMUSG00000076952, Snapc2, Gm7461, Gm6410, Abhd13, Lig4, ENSMUSG00000109432, Gm44784,
4833411C07Rik, Rab20, ENSMUSG00000096957, Ing1, Ankrd10, Mir7238, Gm45592, Arhgef7, Atp11a, Mcf2l, ENSMUSG00000086770, Cul4a, Pcid2, Lamp1, Slc9d1, Dcun1d2, ENSMUSG00000107742, Tfdp1, Upf3a, Tdrp, Dlgap2, Arhgef10, Gm37844, Mcph1, Agpat5,
Xkr5, Gm10060, Atp7b, Alg11, Nek3, Vdac3, Ikbkb, Ank1, Gm15816, Golga7, Gm45412, Adam9, Tm2d2, Plekha2, ENSMUSG00000110148, Fgfr1, Letm2, ENSMUSG00000043794, Lsm1, Bag4, Ash2l, Fnta, ENSMUSG00000109680, Gm45371, Erlin2,
Plpbp, ENSMUSG00000091154, Rnf122, Pofut3, Wrn, Purg, Dctn6, Dusp4, Tnks, ENSMUSG00000054247, Ppp1r3b, Gm45469, Mfhas1, Cldn23, Prag1, Gm38414, Lonrf1, Trmt9b, Dlc1, Tusc3, Asah1, Pdlim3, Ufsp2, Cfap96, Cfap97,
Helt, Casp3, Primpol, Irf2, Gm16675, Stox2, Rwdd4a, Trappc11, Ing2, ENSMUSG00000074357, Cdkn2aip, E030037K01Rik, ENSMUSG00000100706, Spata4, ENSMUSG00000089708, Hand2, Hand2os1, Hmgb2, ENSMUSG00000110289, Mfap3l, ENSMUSG00000109930, Hpf1, Clcn3, ENSMUSG00000045746, Nek1,
Sh3rf1, Msmo1, Ints10, Gmip, Lpar2, Gatad2a, Hapln4, Nr2c2ap, Slc25a42, Homer3, Klhl26, ENSMUSG00000110052, Crlf1, Rex1bd, Kxd1, Fkbp8, Isyna1, Pgpep1, Lsm4, Mpv17l2, Mast3, Arrdc2, Rpl18a, Myo9b, Haus8,
Mrpl34, Dda1, Slc27a1, Colgalt1, Unc13a, Rab8a, Gm16091, Ap1m1, Klf2, Slc35e1, ENSMUSG00000097000, Med26, Smim7, Large1, ENSMUSG00000076199, Hmgxb4, Tom1, Gm45822, Mcm5, Nr3c2, Gm45288, Slc10a7, Rbmxl1, Mmaa, ENSMUSG00000097174,
Smad1, Gm45602, Otud4, Smarca5, Gab1, ENSMUSG00000109587, Usp38, Tbc1d9, ENSMUSG00000074228, Tecr, Dnajb1, Gipc1, Pkn1, Ddx39a, Adgrl1, Asf1b, Gm10644, Samd1, Misp3, Mir1199, Palm3, Rfx1, C330011M18Rik, Dcaf15, Brme1,
Cc2d1a, Mir181c, Gm26887, Yju2b, Ier2, Gm50464, Nacc1, G430095P16Rik, Gadd45gip1, Rad23a, Calr, ENSMUSG00000087685, Syce2, Fbxw9, A230103J11Rik, Dhps, Gpt2, Dnaja2, Neto2, Mir8109, Lonp2, Zfp423, Cnep1r1, Heatr3, ENSMUSG00000055968,
Mir7071, Tent4b, Brd7, Gm45497, Cyld, Sall1, Chd9, Gm45640, Rbl2, Aktip, Rpgrip1l, Fto, Gm45290, Irx3, ENSMUSG00000046413, Gm45332, Irx5, Amfr, Nudt21, Ogfod1, Mt1, Herpud1, Gm15890, Cpne2, Ciapin1,
Coq9, Adgrg5, Kifc3, Cnot1, 4930513N10Rik, Slc38a7, Got2, Dync1li2, ENSMUSG00000110630, Nae1, Ca7, Pdp2, Ces2f, Hsf4, Matcap1, ENSMUSG00000110611, E2f4, Fhod1, Slc9a5, Zdhhc1, Hsd11b2, Ctcf, Gm5914, Pard6a, Acd,
Enkd1, 4933405L10Rik, Nutf2, ENSMUSG00000110586, Nfatc3, Pla2g15, Slc7a6, Slc7a6os, Prmt7, Smpd3, Zfp90, Has3, Utp4, Chtf8, Derpc, Sntb2, Cyb5b, Wwp2, Txnl4b, Dhx38, Dhodh, Ist1, Zfp821, Ap1g1, Phlpp2,
Gm17344, Cmtr2, Mtss2, St3gal2, Ddx19a, Glg1, Rfwd3, Zfp1, Bcar1, Cfdp1, Tmem170, Nudt7, Vat1l, Maf, Cmip, Mlycd, Slc38a8, Mbtps1, Klhl36, 6430548M08Rik, Cibar2, Gse1, Gins2, ENSMUSG00000097773, Cox4i1,
Emc8, Gm27021, ENSMUSG00000097087, Foxf1, ENSMUSG00000098560, Mthfsd, Foxc2, Fbxo31, ENSMUSG00000097812, ENSMUSG00000098109, Slc7a5, ENSMUSG00000074052, Banp, Gm27011, Zfpm1, Snai3, Rnf166, Ctu2, Cdt1, Cbfa2t3, Gm10612, Ankrd11, 2810013P06Rik, Cpne7, Chmp1a,
Spata33, Spata2l, ENSMUSG00000097637, Vps9d1, Zfp276, Tcf25, Dbndd1, Rhou, Gm45866, Nup133, Gm45890, Taf5l, Pgbd5, Arv1, Ttc13, Fam89a, Sipa1l2, Coa6, Irf2bp2, Gm11168, Gm10719, Gm10717, Gucy1a2, Kbtbd3, Aasdhppt,
Gria4, Dync2h1, Tmem123, Birc2, Birc3, Yap1, Gm45494, Cep126, Pgr, Ccdc82, Maml2, Cep57, Fam76b, Sesn3, Cwc15, Kdm4d, Slc36a4, Zfp560, ENSMUSG00000110910, Fbxl12, Ubl5, Pin1, Dnmt1, S1pr2, Icam1,
Fdx2, Gm49373, Raver1, ENSMUSG00000086016, ENSMUSG00000111497, Pde4a, Keap1, Slc44a2, Gm39302, Ilf3, Qtrt1, Gm16853, Dnm2, Carm1, Smarca4, Ldlr, ENSMUSG00000097155, Spc24, Dock6, Rab3d, Swsap1, Prkcsh, Odad3, Zfp653, Gm16845,
Gm49318, Acp5, Zfp809, Anln, Matcap2, Rp9, Bbs9, Tbx20, E130101E03Rik, Herpud2, Gm29642, Glb1l2, Vps26b, Ncapd3, Jam3, Zbtb44, ENSMUSG00000111673, Prdm10, 4930517E14Rik, Arhgap32, Gm47775, St3gal4, 4930581F22Rik, Dcps, Srpra,
Foxred1, Cdon, Ddx25, Stt3a, Gm26787, Ccdc15, Robo4, Robo3, AW551984, Clmp, Hspa8, Crtam, ENSMUSG00000111726, Sc5d, Tbcel, Pou2f3, Nectin1, A030010E16Rik, Usp2, Mcam, ENSMUSG00000097617, Hinfp, H2ax, ENSMUSG00000105072, Gm48853,
Cenatac, ENSMUSG00000060380, Bcl9l, Ddx6, Phldb1, Kmt2a, ENSMUSG00000110773, Mpzl3, Gm48840, Fxyd6, Bace1, Pcsk7, Rnf214, Pafah1b2, Zpr1, 4930448E22Rik, 2900052N01Rik, ENSMUSG00000094893, Gm31816, Cadm1, Rexo2, Zbtb16, Usp28, Ncam1, Sdhd,
Timm8b, Dlat, Dixdc1, 2310030G06Rik, Cryab, Hspb2, Ppp2r1b, Rdx, AI593442, Gm1715, Exph5, Poglut3, 4930550C14Rik, Npat, Atm, Acat1, Cul5, Gm16124, Rab39a, Slc35f2, Dmxl2, Crabp1, Chrna5, Ube2q2, Nrg4,
Etfa, Hmg20a, Peak1, Lingo1, Snx33, Ptpn9, Man2c1, Man2c1os, Ppcdc, Scamp5, Fam219b, ENSMUSG00000097445, Ulk3, Csk, Edc3, Ubl7, Sema7a, ENSMUSG00000097604, Stra6, Islr2, 1600029O15Rik, Cd276, ENSMUSG00000103486, Gm47271, Neo1,
Adpgk, Celf6, Parp6, Pkm, Gm20275, ENSMUSG00000111147, Tle3, ENSMUSG00000074256, Rplp1, Kif23, Glce, Mir5133, Anp32a, Cln6, Pias1, ENSMUSG00000094201, 2300009A05Rik, Gm16759, Aagab, Iqch, Smad6, Rpl4, Zwilch, Snapc5, Map2k1,
Tipin, Dis3l, Rab11a, Dennd4a, Hacd3, Dpp8, Igdcc4, Igdcc3, ENSMUSG00000095892, Parp16, Clpx, Ppib, Ciao2a, Dapk2, Herc1, Aph1b, ENSMUSG00000074232, Rab8b, Rps27l, Tpm1, Vps13c, Rora, Ice2, Foxb1, Adam10,
Gm47268, Aldh1a2, Cgnl1, Tcf12, Zfp280d, Gm27253, Tex9, Nedd4, Prtg, Ccpg1, Pierce2, Rab27a, Gm27186, Gm27211, Arpp19, Mapk6, 4933433G15Rik, Tmod2, Elovl5, ENSMUSG00000065037, C920006O11Rik, Ddx43, ENSMUSG00000090724, Cdc50a, 4930429F24Rik,
Irak1bp1, Phip, Sh3bgrl2, Tpbg, Dop1a, Ripply2, Tbx18, Snx14, Syncrip, Snhg5, Ankrd34c, Zic1, Zic4, Gm37477, Dipk2a, Slc9a9, Chst2, Gm37805, Pls1, Xrn1, ENSMUSG00000097777, Tfdp2, Atp1b3, ENSMUSG00000056418, Rnf7,
Rasa2, Spsb4, Slc25a36, Foxl2, Foxl2os, Faim, Pik3cb, Cep70, Gm38327, Mras, Armc8, Dzip1l, Nck1, Slc35g2, Stag1, Pccb, Msl2, Ephb1, Gm29143, Cep63, Anapc13, Amotl2, Slco2a1, Rab6b, Srprb,
Topbp1, Cdv3, Tmem108, Nphp3, Gm33054, Mrpl3, Aste1, Nek11, Atp2c1, Wdr82, Ppm1m, Alas1, Gm33564, Poc1a, Pcbp4, Gm28959, Gpr62, Parp3, Rrp9, Grm2, Dcaf1, Rbm15b, Manf, ENSMUSG00000090207, Cish,
Gm17040, Gm17118, Zmynd10, Rassf1, Tusc2, Ifrd2, Gm16343, Rbm5, Rbm6, Mon1a, Traip, Gm20661, 4921523L03Rik, Dag1, Rhoa, Tcta, Gpx1, Gm37401, Klhdc8b, Ccdc71, Usp19, Qars1, Impdh2, Prkar2a, Ip6k2,
Gm37714, ENSMUSG00000103785, Celsr3, Slc26a6, Shisa5, Plxnb1, Nme6, ENSMUSG00000070282, Cdc25a, Smarcc1, Cspg5, Ccdc12, Gm42470, Pth1r, Lrrfip2, Mlh1, Epm2aip1, Mir128-2, Gm36367, AU023762, Pdcd6ip, Susd5, Trim71, Cnot10, Cmtm8,
Osbpl10, Rbms3, ENSMUSG00000097240, Azi2, Cmc1, Gm17399, ENSMUSG00000098161, Eomes, Golga4, Ctdspl, Gm2415, Gm16295, Acaa1b, Oxsr1, Myd88, Wdr48, Gm2449, Eif1b, D830035M03Rik, Gm39456, Sec22c, Ss18l2, Nktr, Zbtb47, ENSMUSG00000097820,
Hhatl, 1700048O20Rik, Gm49343, Ano10, Abhd5, ENSMUSG00000093598, 9530059O14Rik, 1110059G10Rik, Kif15, Exosc7, Zdhhc3, Lars2, Sacm1l, Lztfl1, 2010315B03Rik, Ppp2r3d, Dgkk, Ccdc22, Gm36995, Otud5, Bcor, Usp9x, Cdk16, Syn1, Elk1,
Dock11, Septin6, Mcts1, Gm14565, Zdhhc9, Mospd1, Htatsf1, Ids, Bcap31, Abcd1, Hcfc1, Gm8522, Tab3, Pola1, Pdk3, Fam90a1b, Apoo, Las1l, Gdpd2, Cdx4, Pgk1, ENSMUSG00000077040, Morf4l2, Il1rapl2, Tbc1d8b,
Ripply1, Rbm41, Frmpd3, Tsc22d3, Nxt2, Alas2, Mir3620, Tro, Phf8, Rbbp7
